microRNA: hsa-miR-2355-3p
Species: Homo sapiens
Database: ENCORI (starBase), predicted sites supported by Argonaute CLIP-seq

Targets (347):
ABCA2, ABHD17C, AC008695.1, ADAMTS9, ADGRL2, ADH5, ADPGK, AFF4, AKAP12, AKIRIN2, AL121758.1, ALDH3A2, AMOT, ANKRD11, APC, APLP2, ARID1A, ARIH1, ARL2BP, ARL6IP6, ATP1B1, ATXN2L, ATXN7, ATXN7L3B, BAIAP2,
BCAS1, BMPR2, BTG2, C14orf119, C2CD5, CALU, CAP1, CAPN2, CBX1, CCDC186, CCDC88A, CCND2, CD47, CD93, CDH11, CDON, CELF1, CERS6, CHCHD1, CILK1, CLASP2, CLOCK, CLPTM1, CLSTN2, CMPK1,
CNOT8, CPAP, CRIM1, CSRNP3, CSRP1, CTBP1, CTSB, CTTNBP2NL, CXXC5, CYBRD1, DCAF6, DCP2, DCTD, DCTN2, DCUN1D1, DDAH1, DDX6, DENND5B, DERL2, DHX38, DNAJB6, DST, DUS3L, DUSP16, DYRK2,
EDARADD, EDRF1, EFNA3, EFR3A, EHD3, EHD4, EHF, EIF2AK2, EIF5B, EMP2, ENDOD1, ENPP4, EP300, EP400, ERCC3, ERLIN2, ERMP1, ETS1, EXOC7, EZR, FAM120AOS, FAM135A, FAM171B, FAM20B, FAM8A1,
FASTKD4, FBXO45, FJX1, FKBP14, FLNA, FLRT2, FRS2, FURIN, GAD2, GAL3ST4, GALNT10, GATA2, GBA2, GFM1, GGA3, GLS, GOLM2, GOPC, GPR158, GPR180, GTF3C3, GTPBP10, GTPBP2, HAUS6, HIVEP2,
HMGA1, HMGCS1, HNF4A, HOXD1, HSPA9, ID2, IGF2BP1, IL6ST, ILK, ING1, IPO8, IPO9, IRS4, IVNS1ABP, KANSL3, KDM7A, KIF23, KIF3A, KIF3C, KLHL12, KNSTRN, LARP1, LGR4, LIPA, LNPEP,
MAGI2, MARCHF6, MBNL1, MBOAT2, MDK, MECP2, MEF2C, METAP2, METTL14, MEX3C, MIGA1, MKI67, MLEC, MLPH, MMP14, MOBP, MOCS2, MPZL1, MTRNR2L3, MVB12B, MYCT1, MYO1E, NBPF10, NCR3LG1, NDFIP2,
NECAP1, NEFH, NFAT5, NFIA, NFIB, NHLRC3, NMT1, NNT, NPEPPS, NRXN3, NTRK2, NTRK3, NUFIP2, OGA, OLA1, ONECUT2, PAFAH1B1, PALM2AKAP2, PCLAF, PDE7A, PDHB, PDLIM5, PEG3, PES1, PHF20,
PHF3, PI4KB, PIGM, PIGS, PIK3R1, PITHD1, PLA2G12A, PLXNA2, PODXL, POLR1B, PPM1A, PPP1R12A, PPP1R14B, PPP6C, PRICKLE2, PRR11, PRTG, PSD3, PSMC5, PSMD2, PSMD4, R3HDM1, RAB10, RAB8A, RANBP9,
RAPGEF5, RAPGEF6, RBBP9, RBFOX2, RBMS2, RC3H1, RCN2, RDX, RIPK2, RNF111, RNF152, RNF157, RNF217, RNMT, ROGDI, RRP1B, RSBN1, SBNO1, SCFD1, SCML1, SDAD1, SEPHS2, SEPTIN4, SERTAD4, SESN3,
SHANK2, SIX4, SKIL, SLC25A17, SLC35F1, SLC5A3, SLC7A1, SMARCD1, SMCHD1, SMURF2, SNAP91, SNRNP70, SNX1, SNX27, SOX11, SPIRE1, SRGAP1, SRL, SRP68, SRSF4, SRXN1, STAG2, SUCO, SUGP2, SUMO2,
SYNJ2BP, SYT11, TADA2A, TANC1, TAX1BP1, TBCK, TENM3, TENT4A, TENT4B, TET2, TFAP2A, THRB, THY1, TIAL1, TICAM1, TLE4, TLK1, TM9SF3, TMA16, TMED7, TMEM127, TMEM170A, TMEM183A, TMEM9B, TMX3,
TNIK, TNRC6B, TPBG, TPM4, TRAPPC11, TRIM54, TRIOBP, TSPAN5, TTC23, TXNDC15, TYW3, UBE2Q1, UBE2V2, UBQLN1, UBXN2B, UHMK1, UPF2, USP25, VCP, VHL, VLDLR, VPS36, VSTM2A, WDHD1, WDR1,
WNK1, WSB1, WWTR1, XIAP, YPEL4, YY1, Z83844.1, ZC3H10, ZC3HAV1, ZDHHC23, ZFAND3, ZFHX3, ZFP36L1, ZFYVE26, ZIM2, ZMAT3, ZMIZ1, ZNF605, ZNF641, ZNF827, ZSWIM1, ZSWIM4
